# Negative Regulation of Triglyceride Metabolic Process (GO:0090209)

Organism: Homo sapiens
Source: Enrichr library GO Biological Process 2026
Set type: genes annotated to a Gene Ontology biological process
Resource: http://www.geneontology.org/

Genes (11):
- APOC1 (apolipoprotein C1)
- APOC3 (apolipoprotein C3)
- CIDEC (cell death inducing DFFA like effector c)
- FBXW7 (F-box and WD repeat domain containing 7)
- GPLD1 (glycosylphosphatidylinositol specific phospholipase D1)
- PLIN5 (perilipin 5)
- SIK1 (salt inducible kinase 1)
- SIRT1 (sirtuin 1)
- SORL1 (sortilin related receptor 1)
- SREBF1 (sterol regulatory element binding transcription factor 1)
- TMX1 (thioredoxin related transmembrane protein 1)
